peroxisome biogenesis disorder 9B
Rattus norvegicus, Rat Genome Database disease ontology annotations

A peroxisomal biogenesis disorder that is characterized by the overlapping phenotypes of neonatal adrenoleukodystrophy and infantile Refsum disease and that has material basis in homozygous or compound heterozygous mutation in the PEX7 gene on chromosome 6q23.

Identifier: DOID:0081438
Synonyms: Adult Refsum Disease, 2; PBD9B; Peroxisome biogenesis disorder, complementation group 9; Peroxisome biogenesis disorder, PEX7-related, atypical
Parent terms: is a autosomal recessive disease; is a peroxisomal biogenesis disorder; is a Refsum disease
Evidence codes: ISO sequence orthology

Genes annotated directly (1):
- Pex7 (peroxisomal biogenesis factor 7): ISO from OMIM; ISO from ClinVar PMID:10083738
